MYF5 (myogenic factor 5)
Homo sapiens, ChEA3 tissue library, ovary

Content: genes co-expressed with the factor in samples of this tissue

Co-expressed genes (300):
PSG10P, ADH7, OR2AG2, OR52A1, LLPAC-136A2.1, RP11-22C8.1, IGHVII-53-1, MTATP6P17, RBM22P7, ELOCP3, SLC2A7, RP11-747H12.3, AC024082.3, PLA2G12AP2, RPL19P1, RP11-521C20.1, RP11-97F8.1, RP11-266I3.8, RPL34P27, ATP5MGP2, MTND1P3, MTCYBP24, RP11-443I9.1, RP11-1100L3.4, GHC-1077H7.2,
RBM22P6, OSBPL9P4, DRAXINP1, SRSF10P1, CTD-2501B8.5, RPL7P25, GAD1, RP1-315G1.1, OR2S2, CRYBA4, RPL7L1P12, UBE2V1P9, RP11-478C6.1, CTD-2290C23.1, RP11-701P16.3, C20orf173, RP11-115P21.1, RPS3AP14, RP11-379B18.1, SLN, IL27, CCT7P1, OR8B9P, RPL7L1P11, USP12PY,
RP11-388G3.1, SMARCE1P3, MTND4P21, RPS7P11, AC006987.6, RP11-768G7.1, RP11-819M15.1, AC003045.1, MTND2P5, RP11-14I17.1, RP11-159H20.3, RBMS2P1, CTC-458A3.1, RP11-164H5.1, AC007279.2, SULT1C5P, OR1J2, CIR1P1, UBE2F-SCLY, DMRTC1, KRT18P27, CDH10, TYR, FAM181B, NT5DC4,
TBC1D28, AICDA, PJVK, NF1P4, OR2B6, FUT1, IP6K2, MKRN9P, RP11-1021N1.1, SERPINA2, C12orf42, MYL7, OSTCP2, SULT1E1, ATCAY, TEKT3, AGGF1P8, DMRTC1B, DPY19L2P4, RPL21P135, DDX6P2, SLC7A15P, RP11-472B18.1, PSMD10P2, SIRAL2,
FKBP4P6, RP11-632K21.3, SPACA7, PNLIP, RPSAP33, INSL6, CTD-3092A11.3, CADM1, CCR6, SLC32A1, DMP1, LHX3, RP11-182N22.7, RP1-131F15.2, SMAD1, SIX2, RP1-309K20.6, MTND5P1, PQBP1, RP4-801G22.3, CHST8, GML, CAMKV, CTC-559E9.6, STK31,
CDK5R2, ENPP7P2, PRAMEF34P, CLEC1A, NPHS1, TRPV6, NLRP2B, PRAMEF14, RP1-40G4P.1, RPL7AP60, VDAC1P8, RP11-471G13.5, RBBP8P1, PLK4, RPL34P1, OPALIN, TUBB8P9, CTC-559E9.12, AC006026.1, OR2G3, MYO3B, ZNF536, ZNF781, HSD3BP4, RADIL,
RP11-362F19.2, AURKC, CCDC102B, LINC02898, KHDC1L, LSG1, MAGEB18, OLA1P2, RP11-449L13.2, RXRG, RP11-403D15.1, GNRHR, GPR4, SPEF1, CCNB3, SPMIP5, RALYL, AC002310.17, ABCC13, RP11-551L14.8, AF186192.5, ZCWPW2, TRIM73, FOXP2, DRC11L,
TRBV29-1, CCNHP1, GUSBP8, STOML1, SMC1B, PES1P2, ENKUR, KRT8P39, RP11-128A6.3, MYO5BP2, SEPTIN10P1, DYDC1, PRSS42P, HMGA1P2, HNRNPA1P6, RSPH10B2, EFCAB8, WDR87, SRSF12, FTHL17, VDAC2P4, RP11-694I15.7, AC063976.7, HMGB1P8, CTB-23I7.3,
RP11-820K3.3, RP13-88F20.1, U51561.1, DIRAS2, RP11-424C20.2, LRRIQ4, SLC7A10, USP26, CEP126, MKRN4P, RBMX2P5, TMEM163, C1GALT1P2, OR7E4P, AC068135.1, AC008132.13, OLFM5P, ZC3H12B, BTN2A3P, GOLGA7B, ZNF20, RBMX2, TMC2, C1orf226, RP11-561N12.5,
KDM5D, ZNF233, HSP90AB2P, MSC, ARIH2P1, RP11-87C12.2, AC009120.8, RP11-690C23.5, LGSN, AC073310.4, UNC119B, CTD-2554C21.2, KLF14, ZNF404, EFCAB12, PRDM8, RASGRP3, ARRDC5, LENG9, DBF4B, OR51V1, RPS3AP12, EFTUD2, DNAJC16, HOXA6,
KCNK12, CDH20, CORO2B, MTF1, PSMD8P1, SLC25A6P3, SERBP1P5, PLCXD3, NFXL1, OLAH, GCNT4, DQX1, MPHOSPH9, MYO5BP1, MBTPS2, ANKRD13C-DT, PRMT8, AC110299.5, RP11-136I13.1, RP11-567M21.3, GMFG, CSH2, KCNA4, OR51R1P, FGF1,
CTD-2311M21.2, CYP3A43, FAM133DP, OR5P1P, ABHD18, COL4A5, OR8B5P, AP000705.6, SGCA, MAP1LC3B2, BARD1, TUBB8P2, RSPH10B, ZP4, S100PBP, RP11-111H13.1, INTS13, ZNF416, POPDC2, FAM91A3P, FAR2P1, CYP4F8, FTLP16, IDNK, VANGL1
